Organism: Gallus gallus
Source: Gene Ontology annotations
Aspect: biological process
Evidence codes: IEA electronic annotation; ISS sequence or structural similarity

Genes annotated directly (3):
- MLLT3 (MLLT3, super elongation complex subunit): involved in, IEA
- SFRP2 (secreted frizzled related protein 2): involved in, IEA
- SMYD5 (SMYD family member 5): involved in, IEA; ISS

GO term: regulation of stem cell division
Any process that modulates the frequency, rate or extent of stem cell division.
Identifier: GO:2000035
Synonyms: regulation of stem cell renewal
Parent terms: is a regulation of cell division
Regulates: regulates stem cell division
